Organism: Pseudomonas aeruginosa PAO1
Source: Gene Ontology annotations
Aspect: biological process
Evidence codes: IDA direct assay

Genes annotated directly (1):
- aprA (alkaline metalloproteinase): involved in, IDA PMID:22131330

GO term: negative regulation of complement activation, classical pathway
Any process that stops, prevents, or reduces the frequency, rate or extent of complement activation by the classical pathway.
Identifier: GO:0045959
Synonyms: down regulation of complement activation, classical pathway; down-regulation of complement activation, classical pathway; downregulation of complement activation, classical pathway; negative regulation of complement cascade, classical pathway
Parent terms: is a negative regulation of humoral immune response mediated by circulating immunoglobulin; is a regulation of complement activation, classical pathway; is a negative regulation of complement activation
Regulates: negatively regulates complement activation, classical pathway
